Organism: Homo sapiens
Source: Rat Genome Database disease ontology annotations
Evidence codes: IMP mutant phenotype

Genes annotated directly (1):
- UCP3 (uncoupling protein 3): IMP PMID:10935638

Disease: Hypoinsulinemia
A decreased concentration of insulin in the blood.
Identifier: DOID:9002188
Parent terms: is a glucose metabolism disease
